Relations of Homo sapiens ATP6V0E2 in curated interaction databases, through Pathway Commons

ATP6V0E2 interacts with MC4R (IntAct/BioGRID) [PMID 28298427]; RBPMS (BioGRID) [PMID 25416956].